Organism: Homo sapiens
Source: miEAA, GO Annotations indirect mature

microRNAs (2):
hsa-miR-192-5p, hsa-miR-218-5p

microRNA set: protein transport into plasma membrane raft (GO:0044861)
